Organism: Homo sapiens
Source: Enrichr library Human Gene Atlas
Set type: genes expressed above or below average in a tissue or tissue sample
Resource: http://biogps.org/downloads/

Genes (65):
- SLC16A9 (solute carrier family 16 member 9)
- TBX3 (T-box transcription factor 3)
- ABCB1 (ATP binding cassette subfamily B member 1)
- CFAP47 (cilia and flagella associated protein 47)
- STAR (steroidogenic acute regulatory protein)
- SULT2A1 (sulfotransferase family 2A member 1)
- GSTA3 (glutathione S-transferase alpha 3)
- SOAT1 (sterol O-acyltransferase 1)
- UNC5D (unc-5 netrin receptor D)
- HDHD3 (haloacid dehalogenase like hydrolase domain containing 3)
- MINDY4 (MINDY lysine 48 deubiquitinase 4)
- TIGD5 (tigger transposable element derived 5)
- HSD3B2 (hydroxy-delta-5-steroid dehydrogenase, 3 beta- and steroid delta-isomerase 2)
- GATA6 (GATA binding protein 6)
- VAT1 (vesicle amine transport 1)
- AOX1 (aldehyde oxidase 1)
- EPHX1 (epoxide hydrolase 1)
- AKR1B1 (aldo-keto reductase family 1 member B)
- TGM6 (transglutaminase 6)
- FDXR (ferredoxin reductase)
- ZNF496 (zinc finger protein 496)
- ITIH6 (inter-alpha-trypsin inhibitor heavy chain family member 6)
- SIGLEC11 (sialic acid binding Ig like lectin 11)
- DLK1 (delta like non-canonical Notch ligand 1)
- SPTSSA (serine palmitoyltransferase small subunit A)
- WHR1 (winged helix repair factor 1)
- DHCR24 (24-dehydrocholesterol reductase)
- MSLNL (mesothelin like)
- FDX1 (ferredoxin 1)
- ST8SIA5 (ST8 alpha-N-acetyl-neuraminide alpha-2,8-sialyltransferase 5)
- RASGRF2 (Ras protein specific guanine nucleotide releasing factor 2)
- TM7SF2 (transmembrane 7 superfamily member 2)
- CCN3 (cellular communication network factor 3)
- KCNN2 (potassium calcium-activated channel subfamily N member 2)
- AS3MT (arsenite methyltransferase)
- MRPL33 (mitochondrial ribosomal protein L33)
- SLC8B1 (solute carrier family 8 member B1)
- OR10A4 (olfactory receptor family 10 subfamily A member 4)
- ALDH3A2 (aldehyde dehydrogenase 3 family member A2)
- KCNK3 (potassium two pore domain channel subfamily K member 3)
- CYP21A2 (cytochrome P450 family 21 subfamily A member 2)
- ZNF503 (zinc finger protein 503)
- ALAS1 (5'-aminolevulinate synthase 1)
- BABAM2 (BRISC and BRCA1 A complex member 2)
- IGLV4-3 (immunoglobulin lambda variable 4-3)
- CYP17A1 (cytochrome P450 family 17 subfamily A member 1)
- RASGEF1A (RasGEF domain family member 1A)
- GSTA4 (glutathione S-transferase alpha 4)
- WNT3A (Wnt family member 3A)
- SUFU (SUFU negative regulator of hedgehog signaling)
- GSX2 (GS homeobox 2)
- HELB (DNA helicase B)
- KCTD14 (potassium channel tetramerization domain containing 14)
- ATP4A (ATPase H+/K+ transporting subunit alpha)
- MOCOS (molybdenum cofactor sulfurase)
- SCARB1 (scavenger receptor class B member 1)
- RGN (regucalcin)
- SLC27A1 (solute carrier family 27 member 1)
- CYP11B1 (cytochrome P450 family 11 subfamily B member 1)
- KLHDC8B (kelch domain containing 8B)
- CYP11A1 (cytochrome P450 family 11 subfamily A member 1)
- CREBL2 (cAMP responsive element binding protein like 2)
- MGARP (mitochondria localized glutamic acid rich protein)
- EPB41L1 (erythrocyte membrane protein band 4.1 like 1)
- RDX (radixin)

Gene list: Adrenalgland
